IKZF3 (IKAROS family zinc finger 3)
Homo sapiens, ChEA3 tissue library, breast

Content: genes co-expressed with the factor in samples of this tissue

Co-expressed genes (300):
NIBAN3, ANKRD44, CLEC2D, CIITA, DOCK8, INPP5B, ADAM28, SPATA6L, CFLAR, APOBEC3G, GVINP1, NLRC3, NPIPB4, CLNK, NLRC5, CCDC141, SCML4, CHST12, HELB, ING5, ZNF383, ZNF264, SLFN12L, ZNF200, CCDC88B,
LCK, NCKAP1L, HLA-DQA1, SLC35E3, ZNF831, AKNA, POLR2J3, JAK3, ZNF154, PLA2G2D, ENTPD1, RNF125, ZNF891, ZNF224, ZNF506, C2orf92, LAT2, ZNF785, ORAI2, AGO3, REL, ACOT11, FCRL5, CCDC158, ATM,
CD38, CYB5R5, MPV17L, KCNC4, SNX29P2, MDS2, ATXN3, ZC3H12D, GTF2IRD2, ASB4, RPL3L, CD6, SZT2, CD28, ABRAXAS1, NPFFR1, WDFY4, IKZF1, MYO18A, ACSF3, KLRD1, WDR31, RPS6KA5, ZNF562, ZNF713,
FAM78A, LILRB1, CA5A, ZNF674, GABPB2, RP11-9J18.1, RDH13, MTO1, IDO2, CLEC17A, LAIR1, PTGR2, FCRL1, ZNF619, ST18, CASP10, KLHL6, SUCLG2P4, ZNF445, MYO1G, PSD4, TBC1D27P, PAAF1, ZNF844, CEP85L,
CCDC30, PTPN7, DNAJC28, RP3-449O17.1, RLIMP1, TVP23C, PARP15, ZNF829, GRM7, MORN3, ZNF208, OLA1P3, HLA-DMB, TLR10, PYHIN1, AC016712.1, FAM153B, ZNF793, GALR1, GPR82, NMNAT1, GMFG, ASPA, DMAC2L, PLCXD1,
TRIM22, TOGARAM2, AAK1, ACTG1P17, TMEM266, ZNF8, CTCFL, DELEC1, POLR1HASP, PCDHB11, ANKRD36BP2, CSPG4P12, PTPRC, HINFP, TRIM69, CROCCP3, IRF4, KIF6, FGF13, DOCK8-AS1, RP11-169L17.3, SERPINB10, TMEM236, ARL10, NLRP1,
SAG, MCF2L2, RP11-111M22.2, CTSLP2, DRAXIN, MEI1, NANOG, TRAF3IP3, IL2RB, DAPK2, UNC80, CLLU1, TCAF2, CD22, ST3GAL2, INTU, ADCY2, ZBTB25, N4BP2L2, CYSLTR1, AICDA, MX2, ZNF667, CD37, VAV1,
DOCK2, CRYBB2P1, FLT3LG, RP11-624J6.2, MTCO1P1, MITD1, IRAK1BP1, SEC14L6, ZNF37BP, PEX26, AP4S1, PPP5D1P, SLC16A10, GVQW1, EYS, APOL4, ZNF714, NOPCHAP1, CYP17A1, DNHD1, TRUB2, LINC02210, TMEM106A, HLA-DOA, TIGD1,
SLC25A16, WDPCP, HTN1, LRRC2, PLEKHG2, FCRL2, TXK, DDX25, WTIP, CACNB4, ZNF440, CCL16, THAP6, SPDYE16, RILPL2, HEMK1, IGSF6, LDHAL6CP, DACT3, RP11-15G8.1, CHST6, PCDHGA8, ALG11, ATP1A4, CATSPERG,
ERVW-1, CARD8, CNKSR3, POU5F2, IL10RA, CNR2, METTL2B, XKR9, CA5B, ZNF430, PCDH15, SLC2A5, FAM106A, CYB5R4, XPNPEP3, SMAD2, PRR19, ZFP14, PRR3, LRRC57, MTRFR, DNAL1, PDILT, UQCRHL, CFAP69,
CYP20A1, ZNF396, ZNF321P, SLC24A4, RP11-455G16.1, CCDC32, RP11-484L7.2, ZNF766, ARHGAP15, RP11-428G5.7, ZNF850, CHFR, MTND5P14, TNFRSF13C, SCAND2P, ZNF677, CD84, AGBL4, CLN5, ZNF225, CRLF3, TRBV18, CCDC125, IL4I1, RAD51D,
GBP5, CTB-134H23.3, SCHIP1, GRAMD4P3, SNX20, ZNF835, RCSD1, XRCC2, RP1-303A1.1, SCAI, TRBV14, TRMT9B, CEP135, APOBEC3D, HAVCR2, ZNF684, PARVG, GUSBP2, KLHL33, VAMP1, CFAP221, TTC34, CRTAM, ANKLE2, ASZ1
